Disease: primary autosomal recessive microcephaly 22
Species: Mus musculus
Database: Alliance of Genome Resources disease annotations
Description: A primary autosomal recessive microcephaly that has material basis in homozygous or compound heterozygous mutation in the NCAPD3 gene on chromosome 11q25.
Identifier: DOID:0051033
Synonyms: MCPH22
Parent terms: is a autosomal recessive primary microcephaly
Evidence codes: IEA electronic annotation

Associated genes (1):
- Ncapd3 (non-SMC condensin II complex, subunit D3): implicated via orthology, IEA based on NCAPD3 (Hsa)
